GO term: DNA replication
Species: Caenorhabditis elegans
Database: Gene Ontology annotations
Description: The cellular metabolic process in which a cell duplicates one or more molecules of DNA. DNA replication begins when specific sequences, known as origins of replication, are recognized and bound by the origin recognition complex, and ends when the original DNA molecule has been completely duplicated and the copies topologically separated. The unit of replication usually corresponds to the genome of the cell, an organelle, or a virus. The template for replication can either be an existing DNA molecule or RNA.
Identifier: GO:0006260
Parent terms: is a DNA metabolic process
Child terms with annotated genes: DNA-templated DNA replication (61); DNA damage tolerance (10); DNA replication, removal of RNA primer (8); DNA synthesis involved in DNA replication (8)
Aspect: biological process
Evidence codes: IBA biological aspect of ancestor; IEA electronic annotation; IMP mutant phenotype; ISS sequence or structural similarity; TAS traceable author statement

Genes annotated directly (7):
- asfl-1 (putative histone chaperone asf-1-like protein): involved in, IMP PMID:19233156
- crn-1 (Flap endonuclease 1): involved in, TAS PMID:12840007; IBA
- nmad-1 (DNA N6-methyl adenine demethylase): involved in, IMP PMID:31283754
- pola-1 (DNA polymerase): involved in, IEA; ISS PMID:9851916
- rfc-4 (Replication factor C subunit 4): involved in, IMP PMID:12747829
- rpa-1 (putative replication factor A 73 kDa subunit): involved in, IEA; ISS; IBA
- tofu-6 (Embryonic developmental protein tofu-6): involved in, IMP PMID:17171368

Genes annotated directly: involved in, IEA (28):
C25F9.2 div-1 F44B9.8 mcm-10 mcm-2 mcm-3 mcm-4 mcm-5 mcm-6 mcm-7 orc-2 orc-4 orc-5 pold-2 pole-1 pole-2 polg-1 polq-1 psf-1 psf-2 psf-3 R04F11.3 rfc-1 rfc-2 rfc-3
rtel-1 tres-1 twnk-1

Genes annotated directly: involved in, IEA; IBA (4):
- him-6 (RecQ-like DNA helicase blm-1)
- mtss-1 (Single-stranded DNA-binding protein, mitochondrial)
- rpa-2 (Replication protein A C-terminal domain-containing protein)
- wrn-1 (ATP-dependent helicase wrn-1)

Genes annotated directly: involved in, IBA (7):
D1007.8, K02F3.12, R03H10.6, R03H10.7, rcq-5, rpa-4, top-1

Shown not to apply (1):
- cdk-2 (Cyclin-dependent kinase 2;cyclin-dependent kinase): involved in, IMP PMID:10207147

Further genes annotated to more specific terms (44):
C27H6.9, C37H5.5, cdc-6, cdt-1, ctf-4, cye-1, dna-2, dnsn-1, dvc-1, evl-18, F35H10.5, K07C5.3, K12D12.5, lig-1, orc-1, pcn-1, pold-1, pole-3, pole-4, polh-1, polk-1, pri-1, pri-2, pro-1, rad-51,
rev-1, rev-3, rnh-1.0, rnh-1.1, rnh-1.2, rnh-1.3, rnh-2, sld-5, smrc-1, T09F3.4, T09F3.5, T24C4.5, tag-307, tim-1, tipn-1, trul-1, ubc-13, uev-1, Y48E1C.1
